entrainment of circadian clock
Homo sapiens, Gene Ontology annotations

The synchronization of a circadian rhythm to environmental time cues such as light.

Identifier: GO:0009649
Parent terms: is a response to external stimulus; is a regulation of circadian rhythm
Child terms with annotated genes: entrainment of circadian clock by photoperiod (24)
Aspect: biological process
Evidence codes: ISS sequence or structural similarity; NAS non-traceable author statement; TAS traceable author statement

Genes annotated directly (4):
- BMAL2 (basic helix-loop-helix ARNT like 2): involved in, NAS PMID:11018023
- GNA11 (G protein subunit alpha 11): involved in, ISS (occurs in pinealocyte)
- GNAQ (G protein subunit alpha q): involved in, ISS (occurs in pinealocyte)
- PER1 (period circadian regulator 1): involved in, TAS PMID:9323128

Further genes annotated to more specific terms (23):
ATOH7, BHLHE40, CRTC1, CRY1, CRY2, FBXL21P, FBXL3, ID2, MTA1, OPN4, OPN5, PDE6B, PER2, PER3, PML, PPP1CA, PPP1CB, PPP1CC, RBM4, RBM4B, SIK1, TP53, USP2
